mitochondrial electron transport, NADH to ubiquinone (GO:0006120)
Caenorhabditis elegans, WormEnrichr library GO Biological Process AutoRIF Predicted zscore

Set type: genes predicted for the term from their co-expression with genes already linked to it

Genes (200):
abce-1, abcf-3, AC3.5, acer-1, acl-7, aco-2, acs-5, adah-1, adk-1, adsl-1, adt-2, alh-1, alh-12, alh-6, ampd-1, atad-3, atn-1, atp-1, azin-1, bcat-1, bckd-1B, C04E12.4, C05C10.3, C05D11.1, C16A3.5,
C32F10.8, C37C3.2, C49A9.3, cct-3, cct-6, cct-7, cka-1, coq-8, cox-15, cpr-5, cps-6, cpz-2, cra-1, csq-1, ctps-1, cts-1, ctsa-3.1, cyc-1, dap-3, ddl-3, dhs-24, dlat-1, dlat-2, dlst-1, dnj-3,
drh-2, dyci-1, eakr-4, ears-1, ech-5, eef-2, eelo-2, eif-3.D, eif-3.I, emb-8, erm-1, exc-15, F09E5.3, F32B5.6, F46B6.6, F52C9.3, F54D5.7, F59E12.16, fard-1, fars-1, faxc-2, fum-1, gars-1, gas-1, gcst-1,
gdh-1, gfm-1, gldc-1, glt-1, gmps-1, got-1.2, gpd-3, gsy-1, gta-1, haf-4, haf-9, hlh-11, hpo-34, hsp-6, hsp-60, hsp-75, iars-1, iars-2, idhg-2, ifb-2, inx-16, ipgm-1, ivd-1, K02D10.1, K02F3.2,
K10C3.5, kat-1, kdin-1, lars-1, let-630, let-754, lias-1, M01F1.4, map-2, mars-1, math-26, mccc-1, mccc-2, men-1, metl-13, mlc-2, mma-1, mppa-1, mrpl-22, mrpl-4, mrpl-41, mrpl-46, mrps-14, mrps-18C, mrps-27,
mrps-30, ncx-1, ndub-5, nduf-11, nduf-9, nep-17, nep-22, nfs-1, nsun-2, nuo-5, ogdh-1, ola-1, pcp-1, pcp-3, pdhb-1, pgm-1, pgm-2, phb-1, pho-4, pitr-1, pmt-1, prdh-1, prmt-5, qars-1, R07E3.1,
R119.3, rpl-19, rpl-4, rpl-6, rps-11, rps-3A, rps-4, rpsa-1, rskn-2, scav-1, slc-25A37, slc-36.2, smg-1, snf-3, spg-7, spig-11, spl-1, sptl-1, srlf-32, strt-10, T04A8.7, T22D1.3, tag-151, tald-1, timm-23,
tkt-1, tomm-70, tpi-1, trd-1, tufm-1, tufm-2, ucr-1, ugt-12, upb-1, vha-11, vha-16, vha-6, wars-1, xdh-1, Y116A8C.27, Y15E3A.4, Y32F6A.4, Y37E3.17, Y54F10AM.8, Y69A2AR.18, Y70G10A.3, Y71G10AR.4, ZK1320.9, ZK1321.4, ztf-17
